heparan sulfate proteoglycan binding (GO:0043395)
Rattus norvegicus, miEAA, GO Annotations indirect mature

microRNAs (1):
- rno-miR-195-5p
